Gene set: smad protein import into nucleus
Species: Homo sapiens
Database: Harmonizome dataset GO Biological Process Annotations 2015
Description: The directed movement of a SMAD proteins from the cytoplasm into the nucleus. Pathway-restricted SMAD proteins and common-partner SMAD proteins are involved in the transforming growth factor beta receptor signaling pathways. (Gene Ontology, GO_0007184)
Link: http://amigo.geneontology.org/amigo/term/GO:0007184
Set type: biological process

Genes (8):
- JUN (Jun proto-oncogene, AP-1 transcription factor subunit)
- PML (PML nuclear body scaffold)
- SPTBN1 (spectrin beta, non-erythrocytic 1)
- TGFB1 (transforming growth factor beta 1)
- TGFB2 (transforming growth factor beta 2)
- TGFB3 (transforming growth factor beta 3)
- TOB1 (transducer of ERBB2, 1)
- ZFYVE9 (zinc finger FYVE-type containing 9)
